# cell part morphogenesis (GO:0032990)

Organism: Caenorhabditis elegans
Source: WormEnrichr library GO Biological Process AutoRIF Predicted zscore
Set type: genes predicted for the term from their co-expression with genes already linked to it

Genes (200):
B0228.6, C52B9.8, dsh-1, ptp-1, C16H3.3, fmi-1, hmp-1, pxd-1, cdh-4, ifa-3, ccep-290, ddr-2, ncam-1, agr-1, cdh-3, syd-2, jac-1, rga-2, pqn-41, myrf-2, twf-2, efn-4, magi-1, ajm-1, igcm-2,
F20C5.6, hpk-1, mbk-2, B0198.3, aat-3, T26C12.3, col-121, nsy-1, cbp-1, daf-1, nab-1, unc-73, smp-1, unc-84, F47G4.4, dpy-22, F10G8.8, hmr-1, mel-11, daf-19, F07A5.4, cwn-2, ceh-6, kal-1, scpl-3,
K01A2.3, toca-1, tsp-17, ten-1, bet-2, unc-70, F57A8.1, F33G12.6, dpy-21, F38B6.6, T09B4.5, lron-11, rig-1, R03H10.2, sax-3, Y64G10A.7, chts-1, syg-1, sfrp-1, ptp-3, clec-78, nlr-1, alg-1, tbx-2, ftt-2,
syd-9, chd-7, faxc-1, pros-1, atf-2, mab-20, let-526, madd-2, unc-5, F52G3.1, plx-2, gei-8, spat-3, Y67D8C.9, ttyh-1, zag-1, din-1, C44H9.7, hlb-1, ldb-1, baz-2, chd-3, cfz-2, gogo-1, let-19,
spc-1, cdh-9, skr-21, sor-1, F53B3.5, sdn-1, ztf-6, W03G11.4, egl-46, tol-1, dep-1, sup-37, che-2, rabr-1, F46H5.4, sup-26, cnt-2, dyf-7, ceh-20, cls-3, zfp-1, set-19, afd-1, pha-4, ncx-3,
mec-8, pqn-80, hst-3.2, cam-1, ZK287.1, C35E7.4, zoo-1, vab-3, ceh-34, flcn-1, unc-44, unc-3, F11D5.1, lin-59, ceh-27, cutl-28, K09F5.6, grdn-1, miz-1, F13E9.11, ceh-58, shn-1, lin-17, C05E11.3, ebax-1,
dlg-1, bed-2, zig-10, unc-6, dex-1, ast-1, mig-38, gei-4, ttx-1, C06B8.7, mig-10, dip-2, F14B4.1, lgl-1, epc-1, jmjd-3.1, T04F8.9, arrd-4, nsy-4, ced-11, egl-27, osg-1, igcm-3, vab-15, W04A8.4,
egl-30, lrch-1, fmil-1, ptr-25, F26F12.3, mig-15, pkn-1, lin-66, hbl-1, elt-6, syg-2, C08G9.2, vab-1, coh-1, rhgf-2, dgn-1, set-20, scd-1, set-16, ddr-1, eya-1, dpy-27, atf-6, ZK512.1, crb-1
